# cell projection

Organism: Caenorhabditis elegans
Source: Gene Ontology annotations
Aspect: cellular component
Further genes annotated only to more specific terms: 750
Evidence codes: IDA direct assay

A prolongation or process extending from a cell, e.g. a flagellum or axon.

Genes annotated directly (6):
- acr-16 (Acetylcholine receptor subunit alpha-type acr-16): located in, IDA PMID:15944127; IDA PMID:17719547
- cam-1 (Tyrosine-protein kinase receptor cam-1): located in, IDA PMID:15944127
- dsc-1 (Homeobox protein dsc-1): located in, IDA PMID:16236771
- dyf-3 (Clusterin-associated protein 1 homolog): located in, IDA PMID:15713455
- glt-1 (Excitatory amino acid transporter): located in, IDA PMID:17681948
- hlh-6 (Helix-loop-helix protein 6): located in, IDA PMID:21868609

Identifier: GO:0042995
Synonyms: cellular projection
Parent terms: is a cellular anatomical structure
Child terms with annotated genes: plasma membrane bounded cell projection (753)
